Organism: Homo sapiens
Source: miEAA, GO Annotations indirect mature

microRNAs (84):
hsa-miR-4451, hsa-miR-6887-3p, hsa-miR-410-3p, hsa-miR-379-5p, hsa-miR-505-3p, hsa-miR-34a-5p, hsa-miR-7113-3p, hsa-miR-4760-3p, hsa-miR-6835-3p, hsa-miR-1-3p, hsa-miR-335-5p, hsa-miR-512-3p, hsa-miR-4469, hsa-miR-665, hsa-miR-4287, hsa-miR-218-5p, hsa-miR-3180-5p, hsa-miR-6826-3p, hsa-miR-7150, hsa-miR-5680, hsa-miR-139-5p, hsa-miR-7856-5p, hsa-miR-204-5p, hsa-miR-6867-3p, hsa-miR-4282,
hsa-miR-7-5p, hsa-miR-6734-5p, hsa-miR-224-3p, hsa-miR-522-3p, hsa-miR-155-5p, hsa-miR-4311, hsa-miR-200c-3p, hsa-miR-4694-3p, hsa-miR-4429, hsa-miR-4503, hsa-miR-636, hsa-miR-4490, hsa-miR-211-5p, hsa-miR-4774-5p, hsa-miR-6795-3p, hsa-miR-4650-3p, hsa-miR-6834-5p, hsa-miR-4736, hsa-miR-3650, hsa-let-7b-5p, hsa-miR-9-3p, hsa-miR-302c-3p, hsa-miR-3121-3p, hsa-miR-6721-5p, hsa-miR-103a-3p,
hsa-miR-3190-3p, hsa-miR-26b-5p, hsa-miR-1226-5p, hsa-miR-128-3p, hsa-miR-4433b-3p, hsa-miR-6770-5p, hsa-miR-520f-3p, hsa-miR-3613-3p, hsa-miR-4763-3p, hsa-miR-216a-3p, hsa-miR-6077, hsa-miR-4473, hsa-miR-542-3p, hsa-miR-15b-5p, hsa-miR-3681-3p, hsa-miR-6792-5p, hsa-miR-320d, hsa-miR-6804-5p, hsa-miR-320b, hsa-miR-93-5p, hsa-miR-3120-3p, hsa-miR-3185, hsa-miR-505-5p, hsa-miR-2277-3p, hsa-miR-7854-3p,
hsa-miR-5692a, hsa-miR-320c, hsa-miR-3529-5p, hsa-miR-4685-3p, hsa-miR-320a-3p, hsa-miR-6832-3p, hsa-miR-6892-3p, hsa-miR-224-5p, hsa-miR-1207-5p

microRNA set: secretion (GO:0046903)
